Structure: forerunner cell group
Species: Danio rerio
Database: Alliance of Genome Resources curated wild-type expression
Description: A group of cells that migrate at the leading edge of shield during gastrulation but do not involute. At the end of gastrulation, forerunner cells migrate deep into the embryo and organize to form Kupffer's vesicle.
Identifier: ZFA:0000023
Synonyms: DFCs; dorsal forerunner cells; forerunner cells
Parent terms: is a anatomical entity; is a embryonic structure
Aspect: zebrafish anatomy

Genes expressed here (152):
- abcc6a: (Gastrula:90%-epiboly, RNA in situ) PMID:31513014; (Gastrula:Shield, RNA in situ) PMID:31513014; 3 more
- agbl5: (Gastrula:Germ-ring, RNA in situ); (Gastrula:90%-epiboly, RNA in situ); 4 more
- ankef1a: (Gastrula:75%-epiboly, RNA in situ) PMID:31520739
- ankrd45: (Gastrula:Bud, RNA in situ) PMID:31208154
- aplnra: (Gastrula:Shield, RNA in situ) PMID:31223282
- arg2: (Gastrula:90%-epiboly, RNA in situ); (Gastrula:50%-epiboly, RNA in situ); 4 more
- ass1: (Gastrula:Shield, RNA in situ)
- atp6ap1b: (Gastrula:90%-epiboly, RNA in situ); (Gastrula:90%-epiboly, RNA in situ) PMID:31513014; 9 more
- ca9: (Gastrula:90%-epiboly, RNA in situ); (Gastrula:Bud, RNA in situ); 4 more
- ccdc24: (Gastrula:50%-epiboly, RNA in situ); (Gastrula:Germ-ring, RNA in situ); 4 more
- ccdc40: (Gastrula:Germ-ring, RNA in situ); (Gastrula:75%-epiboly, RNA in situ); 5 more
- cdc14aa: (Gastrula:75%-epiboly, RNA in situ) PMID:31513014; (Gastrula:75%-epiboly, RNA in situ); 7 more
- cdh1: (Gastrula:75%-epiboly, RNA in situ) PMID:18039968; (Gastrula:Shield, RNA in situ) PMID:15689372; 2 more
- cdh2: (Gastrula:Shield, RNA in situ) PMID:17826762; (Gastrula:Shield, RNA in situ) PMID:18045497; 1 more
- cdon: (Gastrula:Bud, RNA in situ) PMID:39239564; (Gastrula:Bud, RNA in situ); 6 more
- cep41: (Gastrula:Bud, RNA in situ) PMID:22246503
- cetn4: (Gastrula:90%-epiboly, RNA in situ) PMID:19011630
- cfap298: (Gastrula:50%-epiboly, RNA in situ); (Gastrula:50%-epiboly, RNA in situ) PMID:26904945; 5 more
- cfap45: (Gastrula:Shield, RNA in situ) PMID:31513014; (Gastrula:75%-epiboly, RNA in situ) PMID:31513014; 1 more
- cfap53: (Gastrula:90%-epiboly, RNA in situ) PMID:25504577; (Gastrula:Bud, RNA in situ) PMID:26531781
- cftr: (Gastrula:75%-epiboly, RNA in situ) PMID:29449653; (Gastrula:75%-epiboly, RNA in situ) PMID:31513014; 2 more
- chrd: (Gastrula:50%-epiboly, RNA in situ) PMID:20925124; (Gastrula:Shield, RNA in situ) PMID:20925124
- chsy1: (Gastrula:Germ-ring, RNA in situ); (Gastrula:75%-epiboly, RNA in situ); 4 more
- churc1 (churchill domain containing 1): (Blastula:512-cell, RNA in situ) PMID:17521969; (Gastrula:90%-epiboly, RNA in situ) PMID:17521969; 18 more
- cirop: (Segmentation:1-4 somites, RNA in situ) PMID:34903892; (Gastrula:Bud, RNA in situ) PMID:34903892; 1 more
- cldn5a: (Gastrula:Bud, RNA in situ); (Gastrula:Germ-ring, RNA in situ); 7 more
- cnpy1 (canopy FGF signaling regulator 1): (Gastrula:Shield, RNA in situ) PMID:21628557; (Gastrula:75%-epiboly, RNA in situ) PMID:21628557
- cxcr4a: (Gastrula:90%-epiboly, RNA in situ); (Gastrula:90%-epiboly, RNA in situ) PMID:31371827; 11 more
- dand5: (Segmentation:1-4 somites, RNA in situ) PMID:17654709
- daw1: (Gastrula:50%-epiboly, RNA in situ); (Gastrula:Shield, RNA in situ); 9 more
- dhrs13a.1: (Gastrula:90%-epiboly, RNA in situ); (Gastrula:90%-epiboly, RNA in situ) PMID:31513014; 7 more
- dnaaf1: (Gastrula:Bud, RNA in situ) PMID:18178183; (Gastrula:90%-epiboly, RNA in situ) PMID:18385425
- dnaaf11: (Gastrula:90%-epiboly, RNA in situ) PMID:19395640
- dnaaf19 (dynein axonemal assembly factor 19): (Gastrula:75%-epiboly, RNA in situ) PMID:22581229
- dnaaf4: (Gastrula:75%-epiboly, RNA in situ) PMID:31513014; (Gastrula:75%-epiboly, RNA in situ); 8 more
- dnaaf5: (Gastrula:90%-epiboly, RNA in situ) PMID:42029186
- dnaaf9: (Gastrula:90%-epiboly, RNA in situ) PMID:42029186
- dnah9: (Segmentation:1-4 somites, RNA in situ) PMID:18045845; (Segmentation:1-4 somites, RNA in situ) PMID:17395172; 20 more
- dnai7: (Gastrula:Germ-ring, RNA in situ); (Gastrula:75%-epiboly, RNA in situ); 4 more
- dnase1l1: (Gastrula:75%-epiboly, RNA in situ); (Gastrula:90%-epiboly, RNA in situ); 4 more
- dnmt3bb.1: (Gastrula:90%-epiboly, RNA in situ) PMID:31513014; (Gastrula:90%-epiboly, RNA in situ); 7 more
- dnmt3bb.2: (Gastrula:90%-epiboly, RNA in situ) PMID:31513014; (Gastrula:Shield, RNA in situ) PMID:31513014; 1 more
- drl: (Gastrula:Bud, RNA in situ); (Gastrula:75%-epiboly, RNA in situ); 4 more
- e2f5: (Gastrula:Shield, RNA in situ); (Gastrula:50%-epiboly, RNA in situ); 4 more
- efhc1: (Gastrula:50%-epiboly, RNA in situ); (Gastrula:Shield, RNA in situ); 4 more
- efhc2 (EF-hand domain containing 2): (Gastrula:90%-epiboly, RNA in situ) PMID:30349665
- eml2: (Gastrula:75%-epiboly, RNA in situ); (Gastrula:50%-epiboly, RNA in situ); 4 more
- enc3: (Gastrula:75%-epiboly, RNA in situ) PMID:23201577; (Gastrula:Bud, RNA in situ) PMID:23201577
- ephb4b: (Gastrula:Shield, RNA in situ) PMID:27287807; (Gastrula:75%-epiboly, RNA in situ) PMID:27287807
- etv4: (Gastrula:75%-epiboly, RNA in situ) PMID:21177342
- etv5b: (Gastrula:75%-epiboly, RNA in situ) PMID:21177342
- fermt2: (Gastrula:75%-epiboly, RNA in situ) PMID:24599960
- fgf2: (Gastrula:Bud, RNA in situ) PMID:24046323; (Gastrula:75%-epiboly, RNA in situ) PMID:24046323
- fgf4: (Gastrula:Bud, RNA in situ) PMID:28589943; (Gastrula:90%-epiboly, RNA in situ) PMID:28589943
- fgf8a: (Gastrula:Shield, RNA in situ) PMID:15932752
- fibpb: (Gastrula:75%-epiboly, RNA in situ) PMID:19164561
- foxj1a (forkhead box J1a): (Gastrula:90%-epiboly, RNA in situ) PMID:34903892; (Gastrula:90%-epiboly, RNA in situ) PMID:21747958; 18 more
- fzd10: (Gastrula:75%-epiboly, RNA in situ) PMID:22190638
- gpr22a: (Gastrula:Bud, RNA in situ) PMID:25335082
- hs3st1l2: (Gastrula:75%-epiboly, RNA in situ) PMID:23946439
- hs6st3b: (Segmentation:1-4 somites, RNA in situ) PMID:17075883
- id1: (Gastrula:50%-epiboly, RNA in situ); (Gastrula:Bud, RNA in situ); 4 more
- ift46: (Gastrula:Bud, RNA in situ) PMID:25722189; (Gastrula:75%-epiboly, RNA in situ) PMID:25722189
- ift52 (intraflagellar transport 52 homolog (Chlamydomonas)): (Gastrula:90%-epiboly, RNA in situ); (Gastrula:Germ-ring, RNA in situ); 4 more
- ift56: (Gastrula:Bud, RNA in situ); (Gastrula:Germ-ring, RNA in situ); 4 more
- ift88: (Segmentation:1-4 somites, RNA in situ) PMID:16216239; (Gastrula:75%-epiboly, RNA in situ) PMID:16216239
- il17rd: (Gastrula:Bud, RNA in situ) PMID:24008197; (Gastrula:90%-epiboly, RNA in situ) PMID:23946439
- irf6: (Gastrula:Shield, RNA in situ) PMID:19013452; (Gastrula:Bud, RNA in situ) PMID:15939375
- ism1: (Gastrula:50%-epiboly, RNA in situ) PMID:33367974
- itgb1b: (Gastrula:90%-epiboly, RNA in situ); (Gastrula:Shield, RNA in situ); 5 more
- jupa (junction plakoglobin a): (Gastrula:Germ-ring, RNA in situ); (Gastrula:Bud, RNA in situ); 4 more
- kif3b: (Gastrula:Shield, RNA in situ) PMID:23946439; (Gastrula:75%-epiboly, RNA in situ) PMID:23946439; 5 more
- lfng: (Gastrula:Shield, RNA in situ) PMID:14518000
- lft1: (Gastrula:75%-epiboly, RNA in situ) PMID:10375514; (Gastrula:90%-epiboly, RNA in situ) PMID:10375514; 1 more
- llgl2: (Gastrula:90%-epiboly, RNA in situ); (Gastrula:Shield, RNA in situ); 5 more
- lmo4la: (Gastrula:Germ-ring, RNA in situ); (Gastrula:Shield, RNA in situ); 6 more
- lnx2b: (Gastrula:75%-epiboly, RNA in situ) PMID:19668196; (Gastrula:Bud, RNA in situ) PMID:19668196
- lrrc23: (Gastrula:50%-epiboly, RNA in situ); (Gastrula:Germ-ring, RNA in situ); 5 more
- mak: (Gastrula:Bud, RNA in situ) PMID:38813692
- map1lc3a: (Gastrula:75%-epiboly, RNA in situ); (Gastrula:50%-epiboly, RNA in situ); 4 more
- mapk15: (Gastrula:Germ-ring, RNA in situ); (Gastrula:Shield, RNA in situ); 4 more
- marcksl1a (MARCKS-like 1a): (Gastrula:Germ-ring, RNA in situ); (Gastrula:75%-epiboly, RNA in situ); 4 more
- mbd3b: (Gastrula:50%-epiboly, RNA in situ); (Gastrula:Bud, RNA in situ); 7 more
- mcamb: (Gastrula:90%-epiboly, RNA in situ) PMID:28589943; (Gastrula:Bud, RNA in situ) PMID:28589943
- mlf1: (Gastrula:Bud, RNA in situ); (Gastrula:50%-epiboly, RNA in situ); 4 more
- mns1: (Gastrula:50%-epiboly, RNA in situ); (Gastrula:90%-epiboly, RNA in situ); 4 more
- ndr1: (Gastrula:75%-epiboly, RNA in situ) PMID:31513014; (Gastrula:90%-epiboly, RNA in situ) PMID:31513014; 4 more
- nkd1: (Gastrula:75%-epiboly, RNA in situ) PMID:20858476; (Segmentation:1-4 somites, RNA in situ) PMID:20858476
- nme5: (Gastrula:90%-epiboly, RNA in situ) PMID:31513014; (Gastrula:90%-epiboly, RNA in situ); 7 more
- nmnat1: (Gastrula:50%-epiboly, RNA in situ); (Gastrula:75%-epiboly, RNA in situ); 4 more
- nnr (nanor): (Gastrula:75%-epiboly, RNA in situ) PMID:15961062; (Gastrula:90%-epiboly, RNA in situ) PMID:15961062; 2 more
- nrip1a: (Gastrula:50%-epiboly, RNA in situ); (Gastrula:Shield, RNA in situ); 4 more
- odad1: (Gastrula:75%-epiboly, RNA in situ); (Gastrula:Germ-ring, RNA in situ); 4 more
- odad3 (outer dynein arm docking complex subunit 3): (Gastrula:Bud, RNA in situ) PMID:25192045
- odad4: (Gastrula:90%-epiboly, RNA in situ) PMID:31513014; (Gastrula:90%-epiboly, RNA in situ); 7 more
- pacrg: (Gastrula:50%-epiboly, RNA in situ); (Gastrula:90%-epiboly, RNA in situ); 4 more
- pard6gb: (Gastrula:Shield, RNA in situ)
- pcyox1: (Gastrula:Germ-ring, RNA in situ); (Gastrula:Shield, RNA in situ); 4 more
- pfkfb4b: (Gastrula:Germ-ring, RNA in situ); (Gastrula:Bud, RNA in situ); 4 more
- pkd1l1: (Gastrula:Bud, RNA in situ) PMID:28271061; (Gastrula:75%-epiboly, RNA in situ) PMID:28271061
- pkd2: (Gastrula:Bud, RNA in situ) PMID:28271061; (Gastrula:75%-epiboly, RNA in situ) PMID:16216239
- prickle1a: (Gastrula:75%-epiboly, RNA in situ) PMID:20843857
- quob: (Gastrula:Bud, RNA in situ); (Gastrula:75%-epiboly, RNA in situ); 7 more
- rabl6a: (Gastrula:50%-epiboly, RNA in situ); (Gastrula:Germ-ring, RNA in situ); 4 more
- rasgef1ba: (Gastrula:Shield, RNA in situ) PMID:31513014; (Gastrula:Shield, RNA in situ) PMID:17239665; 8 more
- rassf7b: (Gastrula:50%-epiboly, RNA in situ); (Gastrula:Bud, RNA in situ); 7 more
- rbp7a: (Gastrula:90%-epiboly, RNA in situ) PMID:26618989; (Gastrula:Bud, RNA in situ) PMID:26121141; 4 more
- rfx2: (Gastrula:Shield, RNA in situ) PMID:22233545; (Gastrula:Shield, RNA in situ); 7 more
- ribc2: (Gastrula:75%-epiboly, RNA in situ); (Gastrula:90%-epiboly, RNA in situ); 4 more
- rock2b: (Gastrula:90%-epiboly, RNA in situ) PMID:21098560; (Gastrula:75%-epiboly, RNA in situ) PMID:21098560
- rpap3: (Gastrula:75%-epiboly, RNA in situ); (Gastrula:Shield, RNA in situ); 4 more
- rsph1: (Gastrula:50%-epiboly, RNA in situ); (Gastrula:Bud, RNA in situ); 4 more
- rsph9: (Gastrula:Bud, RNA in situ) PMID:27687975
- sb:cb122 (sb:cb122): (Gastrula:Bud, RNA in situ); (Gastrula:50%-epiboly, RNA in situ); 4 more
- sb:cb81: (Gastrula:90%-epiboly, RNA in situ); (Gastrula:Bud, RNA in situ); 5 more
- si:ch1073-184j22.2: (Gastrula:Germ-ring, RNA in situ); (Gastrula:Bud, RNA in situ); 4 more
- si:ch211-152c2.3: (Gastrula:Germ-ring, RNA in situ); (Gastrula:90%-epiboly, RNA in situ); 4 more
- si:ch211-198j3.1 (si:ch211-198j3.1): (Gastrula:Shield, RNA in situ)
- si:ch73-364h19.1: (Gastrula:50%-epiboly, RNA in situ); (Gastrula:Bud, RNA in situ); 7 more
- si:dkey-239d21.1: (Gastrula:50%-epiboly, RNA in situ); (Gastrula:Bud, RNA in situ); 4 more
- slc35d1a: (Gastrula:50%-epiboly, RNA in situ); (Gastrula:Bud, RNA in situ); 7 more
- sox17: (Gastrula:90%-epiboly, RNA in situ) PMID:21876750; (Gastrula:90%-epiboly, RNA in situ) PMID:10817762; 59 more
- sox32: (Gastrula:75%-epiboly, RNA in situ) PMID:39239564; (Gastrula:75%-epiboly, RNA in situ) PMID:25912688; 22 more
- sp5l: (Gastrula:75%-epiboly, RNA in situ); (Gastrula:75%-epiboly, RNA in situ) PMID:22190638; 5 more
- spag6 (sperm associated antigen 6): (Gastrula:50%-epiboly, RNA in situ); (Gastrula:75%-epiboly, RNA in situ); 4 more
- spry2: (Gastrula:Bud, RNA in situ) PMID:24008197
- stm: (Gastrula:Germ-ring, RNA in situ); (Gastrula:Bud, RNA in situ); 4 more
- sult6b1: (Gastrula:50%-epiboly, RNA in situ); (Gastrula:Bud, RNA in situ); 4 more
- sypl2b: (Gastrula:Bud, RNA in situ); (Gastrula:75%-epiboly, RNA in situ) PMID:31513014; 7 more
- tbx16: (Gastrula:75%-epiboly, immunohistochemistry) PMID:17765888; (Gastrula:75%-epiboly, immunohistochemistry) PMID:24046323; 6 more
- tbxta: (Gastrula:Bud, RNA in situ) PMID:19380582; (Gastrula:Bud, RNA in situ) PMID:20133783; 30 more
- tdp2b: (Gastrula:Shield, RNA in situ) PMID:18039968
- tekt1: (Gastrula:75%-epiboly, RNA in situ) PMID:31513014; (Gastrula:75%-epiboly, RNA in situ); 7 more
- tmem106ba: (Gastrula:Shield, RNA in situ); (Gastrula:75%-epiboly, RNA in situ); 4 more
- tnfrsf21: (Gastrula:Shield, RNA in situ) PMID:31513014; (Gastrula:90%-epiboly, RNA in situ) PMID:31513014; 2 more
- tppp3: (Gastrula:75%-epiboly, RNA in situ); (Gastrula:Germ-ring, RNA in situ); 4 more
- tsc22d1: (Gastrula:Bud, RNA in situ); (Gastrula:75%-epiboly, RNA in situ); 4 more
- ttc21b: (Gastrula:90%-epiboly, RNA in situ); (Gastrula:75%-epiboly, RNA in situ); 4 more
- tubb4ba: (Gastrula:75%-epiboly, RNA in situ); (Gastrula:90%-epiboly, RNA in situ); 4 more
- tube1 (tubulin, epsilon 1): (Gastrula:90%-epiboly, RNA in situ); (Gastrula:Germ-ring, RNA in situ); 4 more
- vgll4b: (Gastrula:90%-epiboly, RNA in situ) PMID:31513014
- vgll4l: (Gastrula:Shield, RNA in situ) PMID:31513014; (Gastrula:Shield, RNA in situ) PMID:29454044; 8 more
- wdr18: (Gastrula:75%-epiboly, RNA in situ) PMID:21876750
- wnt11f2: (Gastrula:Bud, RNA in situ); (Gastrula:90%-epiboly, RNA in situ); 6 more
- wwtr1: (Gastrula:75%-epiboly, RNA in situ) PMID:31513014
- yap1: (Gastrula:75%-epiboly, immunohistochemistry) PMID:31513014; (Gastrula:75%-epiboly, RNA in situ) PMID:31513014
- zbtb10: (Gastrula:75%-epiboly, RNA in situ); (Gastrula:Shield, RNA in situ); 4 more
- zgc:77614: (Gastrula:Germ-ring, RNA in situ); (Gastrula:75%-epiboly, RNA in situ); 4 more
- zgc:91850: (Gastrula:Germ-ring, RNA in situ); (Gastrula:50%-epiboly, RNA in situ); 4 more
- zmat1: (Gastrula:Shield, RNA in situ); (Gastrula:50%-epiboly, RNA in situ); 4 more
- zmynd10: (Gastrula:Shield, RNA in situ); (Gastrula:Germ-ring, RNA in situ); 4 more
- znf703: (Gastrula:90%-epiboly, RNA in situ) PMID:26327644
